Gene set: PMC7341822-fphar-11-00952.nxml--Top Up-Regulated Targets
Species: Homo sapiens
Database: Enrichr library Rummagene signatures
Study: PMC7341822
Set type: gene sets mined from supplementary tables of open-access papers
Resource: https://rummagene.com/

Labelled up (20):
TRIB3, HSPA5, SLC1A4, ADAMTS9, VEGFC, TNFRSF21, COL1A2, IL11, DDIT4, PTGS2, TNFSF15, SLC7A5, VGF, COL1A1, SLC1A5, IL6, SLC7A11, NGF, SLC3A2, HAS2
